Nol6
Mus musculus, miEAA, NPInter mature

microRNAs (3):
- mmu-miR-674-3p
- mmu-miR-713
- mmu-miR-191-3p
